NACC2 (NACC family member 2)
Homo sapiens, ChEA3 tissue library, adipose

Content: genes co-expressed with the factor in samples of this tissue

Co-expressed genes (300):
ATG9A, PIGQ, PIP5K1C, INTS1, SCAMP4, RAI1, GATAD2A, WIZ, AP3D1, DMWD, GNA11, HCFC1, FAM222B, EHD2, TOLLIP, NELFA, ADGRL1, TMEM184B, PIAS4, ANKRD11, MEGF8, DVL3, TMEM201, ACTN4, TECPR2,
ZBTB7A, MRTFA, GLIS2, BAHCC1, KDM4B, CLPTM1, CEP170B, WFS1, PRR12, SAMD4B, ZC3H7B, CLCN7, BCL9L, PPP1R10, PLXNA3, CACTIN, EME2, PIEZO1, GAK, PLEKHM1, RABL6, AGPAT3, TNFRSF1A, ZNF865, SMG9,
PPP1R37, NKIRAS2, RPAP1, MAP2K7, KANK2, FGFRL1, ABCA2, PLXND1, SLC38A10, POM121, EHMT1, DGCR2, CTDP1, FAM234A, ATP13A2, RNF216, PHRF1, TCF3, CLEC16A, GATD1, DVL1, CLUH, BCAR1, ARHGAP23, PLCD3,
ZDHHC8, CHERP, STRN4, MBD3, MLLT1, SLC12A4, TICAM1, CXXC5, ZC3H3, EHD1, SLC9A1, HSD17B1, ZNF574, FURIN, MTSS2, FLYWCH1, ZNF362, ARHGEF18, NCOR2, NFIC, CCDC92, CDC42BPB, TNRC18, LMF1, COL4A2,
ZNF628, NFIX, MGRN1, BICRA, SCRIB, POM121C, PLXNB2, PEDS1, CTBP1, PPP5C, CCDC97, MIB2, CSNK1G2, ARFRP1, MED25, ALG12, DAG1, PCNX3, CPTP, TAPBP, TRAPPC9, ZNF512B, LRFN4, TMEM259, MAN2B2,
CDC42EP1, TCF25, SLC6A8, SLC41A1, DDA1, ZNF213, PRRC2A, ASPSCR1, LRP10, UPF1, LARP1, GBF1, FZR1, SETD1A, DOT1L, SYDE1, ST3GAL2, SCAF1, LLGL1, KIFC3, LAMB2, ARHGAP39, PKD1, SIX5, SLC67A1,
MED22, BRF1, ARHGDIA, CBX6, ERF, SH3RF3, DCAKD, PTBP1, GPC1, ADGRA2, BTBD2, SLC1A5, GTF2IRD1, ZNF579, C1orf159, HSPG2, NACC1, OBSL1, RUSC2, RPTOR, CAPN15, CRTC1, IRF2BP1, ANKS3, PPP6R1,
MTG2, LRCH4, LRP5, INF2, PACS2, NSMF, PPDPF, DHX30, ATP13A1, STXBP1, TSC2, MED26, ARHGAP35, FAAP100, DLGAP4, TELO2, ZNF598, AXIN1, C11orf24, IDUA, RELA, ABHD16B, ATN1, ASB6, CCDC142,
BSG, CYB5R3, APBA3, PKD1P6, MAP3K10, RANBP3, TMEM129, EPS15L1, PPP1R26, C1orf56, GTF3C1, NCKAP5L, KIAA2013, CUEDC1, ZC3H18, MTCL2, MAP1S, EIF4G1, AGPAT1, TXNDC11, RAVER1, LRRC47, EVI5L, C19orf47, ENTREP3,
SLC20A2, BBS5, ZCCHC24, PAK4, ATG4B, DTX2, INPPL1, BRD4, PTCD1, CDK16, PANK4, NCDN, ARSA, RAB11B, AKT2, YIPF2, MICALL2, SSBP4, ZDHHC24, PROSER3, RAB43, TRMT61A, SRM, ABCD1, RARA,
ANKRD52, DLG5, SLC4A2, UBE2J2, POLRMT, ARF1, FKRP, TAF6, AP5Z1, FOXP4, GAS2L1, PTDSS2, E4F1, GPAA1, ABCB8, ZNF142, ABCF1, SBF1, MED15, NAGLU, SLC75A1, GNB1L, SPATA2, LTBP3, BAG6,
SLC38A12, MN1, TM9SF1, KLHL26, LZTS2, A4GALT, PTPN23, LRRC14, ABHD17A, FOXK2, ACTMAP, RABEP2, MTA1, ZNF768, SLC38A7, TMEM250, DAGLB, SLC39A3, CAPN10, TOM1, CRAT, EIF3CL, KHSRP, ZNF703, SCAP
